Compound: ALTIRATINIB
Species: Homo sapiens
Database: DGIdb

Targets (7):
- TEK (TEK receptor tyrosine kinase): inhibitor; ChEMBL, GuideToPharmacology, TTD
- NTRK1 (neurotrophic receptor tyrosine kinase 1): inhibitor; ChEMBL, TTD
- NTRK3 (neurotrophic receptor tyrosine kinase 3): inhibitor; ChEMBL, TTD
- KDR (kinase insert domain receptor): inhibitor; ChEMBL, GuideToPharmacology, TTD
- FLT3 (fms related receptor tyrosine kinase 3): JAX-CKB
- MET (MET proto-oncogene, receptor tyrosine kinase): inhibitor; ChEMBL, GuideToPharmacology, TTD
- NTRK2 (neurotrophic receptor tyrosine kinase 2): inhibitor; ChEMBL
